Disease: retinitis pigmentosa 92
Species: Rattus norvegicus
Database: Rat Genome Database disease ontology annotations
Description: A retinitis pigmentosa characterized by relatively mild disease, with onset of night blindness and vision loss in the third to sixth decades of life that has material basis in homozygous mutation in the HKDC1 gene on chromosome 10q22.
Identifier: DOID:0061107
Synonyms: RP92
Parent terms: is a autosomal recessive disease; is a retinitis pigmentosa
Evidence codes: ISO sequence orthology

Genes annotated directly (1):
- Hkdc1 (hexokinase domain containing 1): ISO from OMIM; ISO from ClinVar PMID:25741868
